GO term: extracellular matrix organization
Species: Sus scrofa
Database: Gene Ontology annotations
Description: A process that is carried out at the cellular level which results in the assembly, arrangement of constituent parts, or disassembly of an extracellular matrix.
Identifier: GO:0030198
Synonyms: extracellular matrix organisation
Parent terms: is a extracellular structure organization; is a external encapsulating structure organization
Child terms with annotated genes: extracellular matrix disassembly (12); collagen fibril organization (34); glomerular basement membrane development (7); extracellular matrix constituent secretion (1); basement membrane organization (16); extracellular matrix assembly (19)
Aspect: biological process
Evidence codes: IBA biological aspect of ancestor; IEA electronic annotation; ISS sequence or structural similarity

Genes annotated directly (2):
- APP (amyloid beta precursor protein): involved in, ISS
- MMP11 (matrix metallopeptidase 11): involved in, IBA; IEA

Genes annotated directly: involved in, IBA (58):
COL6A6 NDNF MMP28 MMP7 COL18A1 COL6A5 MMP16 MMP3 SPINT1 COL4A5 COL10A1 COL27A1 MMP17 MMP2 COL4A2 MMP15 MMP13 ECM2 MMP1 COL9A2 HPSE2 MMP9 POSTN MMP8 MMP27
COL17A1 MANSC4 VIT TGFBI COL15A1 COL7A1 THSD4 COL4A3 COL4A6 IBSP MMP25 MIA MMP20 GFOD2 MMP23 COL8A2 COL24A1 RECK COL9A1 COL14A1 COL23A1 COL16A1 COL4A1 COLQ MMP14
MMP12 ADAMTSL4 MMP19 COL9A3 MMP24 CCDC80 COL22A1 COL19A1

Genes annotated directly: involved in, IEA; IBA (18):
- ADAMTS19 (ADAM metallopeptidase with thrombospondin type 1 motif 19)
- DMP1 (dentin matrix acidic phosphoprotein 1)
- ADAMTS18 (ADAM metallopeptidase with thrombospondin type 1 motif 18)
- ADAMTS3 (ADAM metallopeptidase with thrombospondin type 1 motif 3)
- ADAMTS7 (ADAM metallopeptidase with thrombospondin type 1 motif 7)
- ADAMTS15 (ADAM metallopeptidase with thrombospondin type 1 motif 15)
- ADAMTS6 (ADAM metallopeptidase with thrombospondin type 1 motif 6)
- ADAMTS13 (ADAM metallopeptidase with thrombospondin type 1 motif 13)
- ADAMTS1 (ADAM metallopeptidase with thrombospondin type 1 motif 1)
- ADAMTS9 (ADAM metallopeptidase with thrombospondin type 1 motif 9)
- ADAMTS14 (ADAM metallopeptidase with thrombospondin type 1 motif 14)
- ADAMTS8 (ADAM metallopeptidase with thrombospondin type 1 motif 8)
- ADAMTS5 (ADAM metallopeptidase with thrombospondin type 1 motif 5)
- ADAMTS2 (ADAM metallopeptidase with thrombospondin type 1 motif 2)
- ADAMTSL2 (ADAMTS like 2)
- ADAMTS10 (ADAM metallopeptidase with thrombospondin type 1 motif 10)
- ADAMTS4 (ADAM metallopeptidase with thrombospondin type 1 motif 4)
- ADAMTS20 (ADAM metallopeptidase with thrombospondin type 1 motif 20)

Genes annotated directly: involved in, IEA (12):
- ADAMTS17 (ADAM metallopeptidase with thrombospondin type 1 motif 17)
- FBLN1 (fibulin 1)
- ADAMTSL1 (ADAMTS like 1)
- ADAMTS16 (ADAM metallopeptidase with thrombospondin type 1 motif 16)
- PXDN (peroxidasin)
- NID2 (nidogen 2)
- ADAMTSL3 (ADAMTS like 3)
- TGM2 (transglutaminase 2)
- NID1 (nidogen 1)
- ADAMTSL5 (ADAMTS like 5)
- ADAMTS12 (ADAM metallopeptidase with thrombospondin type 1 motif 12)
- MATN3 (matrilin 3)

Further genes annotated to more specific terms (64):
MYO1E LOXL1 SULF2 TGFB2 NOXO1 P4HA1 FLOT1 COL1A1 EMID1 ELN HMCN1 WT1 PLOD1 HAS2 COL11A1 PLOD3 NTN4 PRICKLE1 CYP1B1 EFEMP2 DDR2 MEGF9 TNXB LAMB4 FBLN5
LAMB1 PHLDB1 EXOC8 QSOX2 COL28A1 MFAP4 PHLDB2 COL5A1 COL4A4 HAS1 EMILIN1 COL1A2 LOXL3 P3H4 FMOD KLK5 COMP FERMT1 KIF9 LAMB2 TGFB1 CRTAP COL5A3 LOX PLOD2
NPHS1 SCARA3 FBN1 GREM1 LOXL4 LOXL2 DPT SERPINH1 FLRT2 ITGB1 SULF1 LAMB3 LAMC1 CTSS
